Organism: Homo sapiens
Source: DISEASES (Jensen lab), knowledge channel; confidence from 1 to 5

Genes annotated directly (1):
- HCCS (holocytochrome c synthase): confidence 5, MedlinePlus

Term: MLS syndrome
A syndrome characterized by linear skin defects and various other congenital anomalies. The classical diagnosis consisted of unilateral or bilateral microphthalmia and/or anophthalmia and linear skin defects but patients with a molecular diagnosis of MLS syndrome may not display eye abnormalities.
Identifier: DOID:0111875
Synonyms: linear skin defects with multiple congenital anomalies; microphthalmia with linear skin defects; microphthalmia with linear skin defects syndrome; MLS
Parent terms: is a physical disorder; is a syndrome; is a Skin Abnormalities; is a Multiple Abnormalities
Child terms with annotated genes: linear skin defects with multiple congenital anomalies 1 (1)
